beta-tubulin binding
Gallus gallus, Gene Ontology annotations

Binding to the microtubule constituent protein beta-tubulin.

Identifier: GO:0048487
Synonyms: beta tubulin binding
Parent terms: is a tubulin binding
Aspect: molecular function
Evidence codes: IBA biological aspect of ancestor; IEA electronic annotation; ISS sequence or structural similarity

Genes annotated directly (4):
- IFT74 (intraflagellar transport 74): enables, IEA; IBA
- TBCD (tubulin folding cofactor D): enables, IEA; IBA; ISS
- DNAI7 (dynein axonemal intermediate chain 7): enables, IBA
- SPAST (spastin): enables, ISS; IEA

Genes annotated directly: enables, IEA (17):
DLEC1, BBS4, HTT, TTLL7, PEX14, VAPB, PDCD5, BCAS3, TAOK1, TBCA, FGF13, LRPPRC, RACGAP1, SYT11, RANBP10, SMC3, MAP1S
